# positive regulation of penile erection (GO:0060406)

Organism: Mus musculus
Source: miEAA, GO Annotations indirect mature

microRNAs (40):
- mmu-miR-1187
- mmu-miR-1192
- mmu-miR-126a-5p
- mmu-miR-15a-5p
- mmu-miR-17-5p
- mmu-miR-181a-5p
- mmu-miR-185-5p
- mmu-miR-1912-3p
- mmu-miR-210-3p
- mmu-miR-24-3p
- mmu-miR-297a-5p
- mmu-miR-301b-3p
- mmu-miR-320-3p
- mmu-miR-329-3p
- mmu-miR-340-5p
- mmu-miR-344d-3p
- mmu-miR-344e-3p
- mmu-miR-3473a
- mmu-miR-362-3p
- mmu-miR-362-5p
- mmu-miR-410-3p
- mmu-miR-425-5p
- mmu-miR-466a-5p
- mmu-miR-466d-5p
- mmu-miR-466e-5p
- mmu-miR-466h-5p
- mmu-miR-466i-5p
- mmu-miR-466j
- mmu-miR-466k
- mmu-miR-466l-5p
- mmu-miR-466m-5p
- mmu-miR-466n-5p
- mmu-miR-466p-5p
- mmu-miR-495-3p
- mmu-miR-503-5p
- mmu-miR-669a-3-3p
- mmu-miR-669a-3p
- mmu-miR-669m-5p
- mmu-miR-669o-3p
- mmu-miR-882
